Set: PMC5709375-41598 2017 16687 MOESM2 ESM.xlsx-231 ALDH1A3 up-Gene
Species: Homo sapiens
Database: Enrichr library Rummagene signatures
Study: PMC5709375
Set type: gene sets mined from supplementary tables of open-access papers
Resource: https://rummagene.com/

Labelled up (40):
- SH2D1B (SH2 domain containing 1B)
- PLCB4 (phospholipase C beta 4)
- PTGES (prostaglandin E synthase)
- LTBP3 (latent transforming growth factor beta binding protein 3)
- SSX9P (SSX family member 9, pseudogene)
- SSX3 (SSX family member 3)
- SSX6P (SSX family member 6, pseudogene)
- CCL2 (C-C motif chemokine ligand 2)
- SCEL (sciellin)
- RFPL4A (ret finger protein like 4A)
- SSX4B (SSX family member 4B)
- RARB (retinoic acid receptor beta)
- NRIP1 (nuclear receptor interacting protein 1)
- RFPL1 (ret finger protein like 1)
- AMPH (amphiphysin)
- SLC37A2 (solute carrier family 37 member 2)
- SSX5 (SSX family member 5)
- TNFSF18 (TNF superfamily member 18)
- ATF7IP2 (activating transcription factor 7 interacting protein 2)
- RFPL3 (ret finger protein like 3)
- CALHM6 (calcium homeostasis modulator family member 6)
- ARL14EPL (ARF like GTPase 14 effector protein like)
- SSX7 (SSX family member 7)
- SSX8P (SSX family member 8, pseudogene)
- DHRS3 (dehydrogenase/reductase 3)
- SSX2B (SSX family member 2B)
- SSX2 (SSX family member 2)
- PTGFRN (prostaglandin F2 receptor inhibitor)
- RFPL2 (ret finger protein like 2)
- GPRC5B (G protein-coupled receptor class C group 5 member B)
- NRP2 (neuropilin 2)
- ANXA10 (annexin A10)
- SSX4 (SSX family member 4)
- IL13RA2 (interleukin 13 receptor subunit alpha 2)
- VCAM1 (vascular cell adhesion molecule 1)
- IL1A (interleukin 1 alpha)
- SSX1 (SSX family member 1)
- DUSP1 (dual specificity phosphatase 1)
- RFPL4AL1 (ret finger protein like 4A like 1)
- ESM1 (endothelial cell specific molecule 1)
